Set: PE(20:5(5Z,8Z,11Z,14Z,17Z)/24:0)
Species: Homo sapiens
Database: Harmonizome dataset HMDB Metabolites of Enzymes
Link: http://www.hmdb.ca/metabolites/HMDB09475
Set type: metabolite
Association: protein-metabolite associations by manual literature curation
Measurement: association by literature curation

Genes (42):
- PLSCR4 (phospholipid scramblase 4)
- ABHD4 (abhydrolase domain containing 4, N-acyl phospholipase B)
- PISD (phosphatidylserine decarboxylase)
- ATP10D (ATPase phospholipid transporting 10D (putative))
- PLSCR2 (phospholipid scramblase 2)
- ATP8A2 (ATPase phospholipid transporting 8A2)
- ATP8A1 (ATPase phospholipid transporting 8A1)
- PLA2G10 (phospholipase A2 group X)
- ATP8B4 (ATPase phospholipid transporting 8B4 (putative))
- PLA2G5 (phospholipase A2 group V)
- NAPEPLD (N-acyl phosphatidylethanolamine phospholipase D)
- ATP11C (ATPase phospholipid transporting 11C (ATP11C blood group))
- PLSCR5 (phospholipid scramblase family member 5)
- CEPT1 (choline/ethanolamine phosphotransferase 1)
- ATP9A (ATPase phospholipid transporting 9A)
- PLD4 (phospholipase D family member 4)
- PLD2 (phospholipase D2)
- SELENOI (selenoprotein I)
- PEBP1 (phosphatidylethanolamine binding protein 1)
- PLA2G6 (phospholipase A2 group VI)
- PLA2G2D (phospholipase A2 group IID)
- ATP8B2 (ATPase phospholipid transporting 8B2)
- PLA2G3 (phospholipase A2 group III)
- PLSCR3 (phospholipid scramblase 3)
- PLA2G4A (phospholipase A2 group IVA)
- ATP11A (ATPase phospholipid transporting 11A)
- PLD1 (phospholipase D1)
- ATP11B (ATPase phospholipid transporting 11B (putative))
- ATP8B3 (ATPase phospholipid transporting 8B3)
- PLA2G1B (phospholipase A2 group IB)
- PLA2G4B (phospholipase A2 group IVB)
- PEMT (phosphatidylethanolamine N-methyltransferase)
- PLSCR1 (phospholipid scramblase 1)
- PLA2G2E (phospholipase A2 group IIE)
- PEBP4 (phosphatidylethanolamine binding protein 4)
- ATP8B1 (ATPase phospholipid transporting 8B1)
- PLD3 (phospholipase D family member 3)
- PLTP (phospholipid transfer protein)
- ATP10A (ATPase phospholipid transporting 10A (putative))
- PLA2G2F (phospholipase A2 group IIF)
- PLA2G12B (phospholipase A2 group XIIB)
- ATP10B (ATPase phospholipid transporting 10B (putative))
